# HSF1 (heat shock transcription factor 1)

Organism: Homo sapiens
Source: ChEA3 tissue library, heart
Content: genes co-expressed with the factor in samples of this tissue

Co-expressed genes (300):
DNAJC4, ATP5F1D, TP53I13, ZNF358, ATG4D, MZT2A, VEGFB, COX8A, TFEB, HIGD2A, FASTK, SGTA, MIGA2, CIAO3, MRPL12, USF2, ECI1, VPS28, SPSB3, FAM3A, MCRIP2, MZT2B, DOK7, THEM6, MCRIP1,
ZNF768, GTPBP6, SSNA1, PICK1, PRADC1, PPP2R3B, NDUFB11, MAF1, AIP, SLC2A4RG, NDUFS8, MRPL41, NDUFA11, DMAC2, AURKAIP1, PTGES2, PPP1R16A, REX1BD, SH2B1, COMTD1, DCXR, PIN1, VPS37B, MRPL38, PCBP4,
INTS11, PLEKHM2, NDUFB7, ESRRA, NECAB3, TAFAZZIN, HSPBP1, PMPCA, RNF208, HACL2, FBRSL1, DYNC2I2, RPP25L, NDUFA13, THAP4, LIMS2, DGCR6L, CASKIN2, PSMB10, CRAT, MCRS1, NDUFB8, ABHD17A, UCK1, NME3,
PWWP2B, SLX9, MRPL23, ZNF865, C14orf180, MRPS24, A4GALT, ECSIT, TMEM109, TLE5, ZNF219, CTDSP1, SH2D3C, SLC66A2, CIAO2B, FBXW5, MBD3, GYPC, DPP7, BCAT2, HDAC11, ACTR1B, SHARPIN, RILP, SLC25A11,
SNTA1, ANKRD9, GAMT, DGAT1, NUDT16L1, PLPP7, ADORA2A, IFRD2, DUS1L, MAP1LC3A, NUBP2, SRF, DHRS4L2, FLOT1, UBL4A, ATP5MC2, ZFTRAF1, MRPL28, HRAS, SDR39U1, BCL7C, ACADS, TLE2, MPND, FBXW4,
NDUFAF3, SPG7, IDH3G, ENTPD6, UCKL1, SELENOO, RABEP2, YJU2B, RAB11B, TSPAN9, THRA, HEXD, CRIP2, QTRT1, CCND3, ERCC1, ATP5MC1, CHCHD10, RTL8C, ST3GAL4, EEFSEC, HSPB1, FXYD1, CYC1, IVD,
FBXL15, KCNJ4, COX4I1, EEF1A2, ST3GAL3, PPP1R12C, SNRNP25, NDUFB2, SIVA1, ANTKMT, EIF3K, CRACR2B, SMDT1, CLTB, CUEDC2, SELENOW, TOM1, FITM1, MRPS26, ZNF787, ACAP3, PXMP2, SORBS3, SLC6A8, ROGDI,
NAPRT, ARRDC1, REPIN1, EXOC3L1, C16orf86, PROB1, PHETA1, MARCHF2, FAM89B, CTDNEP1, SGCA, URM1, LYL1, SYNGR2, SCAND1, KANK3, LAMTOR5, TMEM205, RGL2, RHOD, CUEDC1, DEXI, NUCB1, PTPA, TMEM201,
HSPB2, POLR2I, POLD2, MAP2K2, MARCHF9, CCDC106, ARHGAP27, KCNQ1, ISOC2, ZNF524, RASGRP2, CLUH, ENDOG, ALKBH7, CLPP, MRPL34, NOSIP, CHLSN, EGFL7, B3GNT8, PTP4A3, ECHS1, VPS4A, CDIP1, KCNH2,
LRRC20, LAMTOR1, MRPS18A, SF3B5, PAXX, LIN7B, IL11RA, BTBD6, ST6GALNAC4, PCIF1, PHF1, R3HCC1, TIMM44, ARHGEF10L, SIGIRR, PAM16, C8orf82, MRPL43, CHMP6, MIB2, NAXE, CDKN2D, CPTP, BCS1L, DMPK,
ULK3, TXNRD2, TSSC4, COX6B1, BAD, POLR2J, COX5B, SRPK3, NDUFB10, PPIF, UBALD1, NDUFA8, METTL26, ZER1, ABHD14A, LRP3, ZNF853, STX10, RSAD1, HSPA12B, POMGNT2, PGP, TUFM, FIZ1, PACSIN3,
CDC34, ARHGAP4, ACOT2, ADRM1, C3orf18, SLC35A4, HINT2, RAMP1, PSMC3, MACROD1, RCC1L, BCL7B, USE1, EEF1D, WDR83OS, DDT, EPN2, SOX18, NDUFS3, C6orf136, GPSM1, GIT1, NDUFS5, DTX3, GSDMD
